Disease: Periodic syndrome
Species: Homo sapiens
Database: DisGeNET, all sources
UMLS: C0585274
Class: Disease or Syndrome

Score 0.3 or more (1):
MEFV

Score below 0.1, mostly text-mined (5):
- TNFRSF1A (TNF receptor superfamily member 1A)
- TNF (tumor necrosis factor)
- IL2RA (interleukin 2 receptor subunit alpha)
- ISG20 (interferon stimulated exonuclease gene 20)
- NLRP3 (NLR family pyrin domain containing 3)
